Organism: Homo sapiens
Source: Harmonizome dataset GO Biological Process Annotations 2023
Set type: biological process
Association: gene-biological process associations from curated gene annotations
Measurement: association by literature curation

Genes (30):
PGAM2, PFKL, GAPDH, HK3, PGAM1, ALDOA, PFKFB1, ENO3, ENO2, TPI1, PFKFB2, PKLR, ALDOC, HK1, GCK, ENO4, HKDC1, PGM1, PGAM4, ALDOB, GPI, PKM, PGK2, LDHA, HK2,
ENO1, PGK1, UCP2, GAPDHS, PFKM

Gene list: glycolytic process
The chemical reactions and pathways resulting in the breakdown of a carbohydrate into pyruvate, with the concomitant production of a small amount of ATP. Glycolysis begins with the metabolism of a carbohydrate to generate products that can enter the pathway and ends with the production of pyruvate. Pyruvate may be converted to acetyl-coenzyme A, ethanol, lactate, or other small molecules. (Gene Ontology, GO_0006096)
Link: http://amigo.geneontology.org/amigo/term/GO_0006096
